Gene set: only
Species: Homo sapiens
Database: Harmonizome dataset GeneRIF Biological Term Annotations
Set type: biological term
Association: gene-biological term associations from literature-supported statements describing functions of genes
Measurement: association by literature curation

Genes (2439):
A2M A4GALT AARS1 ABCA1 ABCA4 ABCA7 ABCB1 ABCB4 ABCC1 ABCC4 ABCC6 ABCC8 ABCE1 ABCG2 ABCG5 ABCG8 ABHD5 ABI2 ABL1 ABL2 ACAN ACAT1 ACBD3 ACE ACE2
ACHE ACKR1 ACKR2 ACKR3 ACO1 ACP1 ACP3 ACP5 ACTB ACTN1 ACTN3 ACTN4 ACVR1B ACVRL1 ADA ADAM10 ADAM17 ADAM2 ADAM28 ADAMTS13 ADAMTS18 ADAMTS9 ADAP1 ADAR ADCYAP1
ADCYAP1R1 ADD1 ADGRE5 ADH1B ADH1C ADIPOQ ADIPOR1 ADIPOR2 ADM ADORA2A ADORA2B ADRA1B ADRA2A ADRA2B ADRB1 ADRB3 ADSL AFF2 AFP AGER AGMO AGO1 AGO2 AGR2 AGRP
AGT AGTR1 AGTR2 AHCYL1 AHI1 AHR AHSG AICDA AIFM1 AIP AKAP13 AKAP3 AKR1B1 AKR1B10 AKR1C3 AKR1C4 AKR7A2 AKT1 ALAD ALAS2 ALB ALDH1A1 ALDH2 ALDH3A1 ALDH6A1
ALDH7A1 ALK ALOX15 ALOX5 ALOX5AP ALPL ALPP AMER1 AMH ANAPC10 ANG ANGPT1 ANGPT2 ANGPT4 ANGPTL3 ANGPTL4 ANK3 ANKK1 ANO5 ANO7 ANTXR1 ANXA5 ANXA6 AOC1 AOC2
AOC3 APAF1 APC APEX1 APEX2 APH1A APLF APOA1 APOA5 APOB APOBEC3B APOBEC3F APOBEC3G APOBEC3H APOC2 APOC3 APOE APOF APOL1 APOL2 APOL3 APOL4 APOL5 APOL6 APOM
APP AQP1 AQP2 AQP3 AQP4 AR ARF1 ARFGEF1 ARFGEF2 ARG1 ARG2 ARHGAP45 ARID1A ARMS2 ARNT2 ARR3 ARRB2 ART3 ARX ASAH1 ASAH2 ASB9 ASCL1 ASH2L ASIC3
ASPA ASPN ASS1 ASXL1 ATAD2 ATF2 ATF5 ATM ATN1 ATOX1 ATP1B2 ATP2A2 ATP2B2 ATP6V1B1 ATR ATXN2 ATXN3 ATXN8 AUNIP AURKA AURKB AVP AVPR1A AXIN1 AXIN2
AXL AZF1 B3GAT1 B9D1 BAALC BACE1 BAD BAG4 BAG6 BAIAP2 BAK1 BANF1 BAX BBC3 BCAM BCHE BCL10 BCL2 BCL2A1 BCL2L1 BCL2L11 BCL6 BCL9 BCL9L BCO1
BCR BDKRB1 BDKRB2 BDNF BECN1 BEST1 BFSP2 BGLAP BGN BID BIN1 BIRC3 BIRC5 BIRC7 BLCAP BLK BLM BLVRA BMAL1 BMI1 BMP1 BMP2 BMP4 BMP6 BMPR2
BMX BNIP3 BPIFA1 BRAF BRCA1 BRCA2 BRCA3 BRCC3 BRD2 BRD3 BRD4 BRDT BRIP1 BRMS1 BSCL2 BSG BST2 BTC BTG2 BUB1 C3 C4A C4B C5AR2 C9orf72
CA2 CA9 CABP4 CABYR CACNA1A CACNA1C CACNA1F CACNA1H CACNA1S CACNG2 CADM1 CALCA CALM1 CALR CAMKK2 CAMP CAPN10 CAPN2 CAPN3 CAPN7 CAPNS1 CARM1 CASP2 CASP3 CASP6
CASP8 CASP8AP2 CASP9 CASR CAT CAV1 CBL CBR4 CBS CBX3 CBX5 CCK CCL11 CCL14 CCL15 CCL17 CCL19 CCL2 CCL20 CCL21 CCL22 CCL24 CCL26 CCL3 CCL3L1
CCL4 CCL8 CCM2 CCN2 CCN3 CCNA1 CCNA2 CCNB1 CCND1 CCNH CCNT2 CCR4 CCR5 CCR7 CCR9 CD14 CD151 CD163 CD200 CD200R1 CD207 CD209 CD24 CD244 CD27
CD274 CD28 CD302 CD320 CD36 CD38 CD3D CD3E CD4 CD40 CD40LG CD44 CD46 CD47 CD55 CD59 CD63 CD70 CD80 CD81 CD83 CD86 CDC23 CDC25A CDC25C
CDC27 CDC42 CDC45 CDC6 CDC73 CDCP1 CDH1 CDH13 CDH5 CDK1 CDK11B CDK2 CDK4 CDK6 CDKN1A CDKN1B CDKN2A CDO1 CDR2 CDT1 CDX1 CDX2 CEACAM1 CEACAM20 CEACAM3
CEACAM5 CEACAM6 CEBPA CELA1 CEMP1 CENPF CEP152 CEP290 CEP55 CERK CERT1 CETN2 CETP CFB CFH CFL1 CFL2 CFLAR CFTR CGB3 CGGBP1 CHAF1B CHAT CHD5 CHEK1
CHGA CHGB CHIA CHIT1 CHMP4B CHN1 CHRNA2 CHRNA3 CHUK CIC CIDEC CIITA CKM CKS1B CLCA2 CLCN2 CLDN19 CLDN3 CLDN4 CLDN5 CLDN6 CLDN9 CLEC10A CLEC12A CLEC2D
CLEC4M CLEC9A CLOCK CLSPN CLTC CLU CMA1 CMKLR2 CNDP1 CNNM4 CNOT3 CNR1 CNR2 CNTF COL17A1 COL18A1 COL1A2 COL22A1 COL2A1 COL4A3 COL4A4 COL4A5 COL5A1 COL5A2 COL7A1
COL8A2 COMT COPS2 COX4I1 CP CPAP CPB2 CPT1A CPT2 CRABP1 CREB1 CREB3L2 CREBBP CREG1 CRH CRHR1 CRLF2 CRP CRTAM CRTC2 CRYAA CRYAB CRYBB1 CRYBB2 CRYGD
CRYGS CSAG2 CSF1 CSF2 CSF3 CSNK1D CSPG4 CST3 CST7 CSTA CSTB CTAG1B CTCF CTLA4 CTNNA3 CTNNB1 CTNS CTSD CTSK CTSL CTSS CTTN CX3CL1 CX3CR1 CXADR
CXCL1 CXCL10 CXCL11 CXCL12 CXCL16 CXCL5 CXCL8 CXCL9 CXCR1 CXCR3 CXCR4 CYB5A CYB5R3 CYBB CYLD CYP11B1 CYP11B2 CYP17A1 CYP19A1 CYP1A1 CYP1A2 CYP1B1 CYP21A2 CYP24A1 CYP27B1
CYP2A6 CYP2B6 CYP2C19 CYP2C8 CYP2C9 CYP2D6 CYP2E1 CYP2J2 CYP2U1 CYP3A4 CYP3A5 CYP3A7 CYP4F2 CYP4V2 CYP7B1 CYTIP DACH1 DACH2 DAO DAOA DAPK1 DAPK3 DAXX DAZ1 DAZL
DBH DBI DBN1 DCAF1 DCDC2 DCK DCN DCTN1 DCX DDAH1 DDB1 DDIT4 DDX17 DDX21 DEF6 DEFA3 DEFB1 DEFB103B DEFB4A DFFB DIABLO DIO3 DIS3 DIS3L DISC1
DKC1 DKK1 DKK3 DLC1 DLEU1 DLG1 DLG4 DLL1 DLX3 DLX5 DLX6 DMD DMPK DNAH1 DNAH12 DNAJC5 DNAJC6 DND1 DNM1 DNM1L DNM3 DNMT1 DNMT3A DNMT3B DNMT3L
DOK7 DPP10 DPP4 DPP6 DPYD DPYSL5 DRAM1 DRD1 DRD2 DRD3 DRD4 DSG1 DSP DSPP DSTN DTNA DTNBP1 DUSP23 DUSP6 DYNLL1 DYRK1A DYRK1B DYSF E2F1 E2F3
E2F4 EBAG9 EBF1 ECE1 EDA EDN1 EDNRA EDNRB EEF1A2 EFNA1 EFNA3 EFNA5 EFNB2 EGF EGFR EGLN1 EGLN3 EGR1 EHD2 EIF2AK3 EIF2S1 EIF4A1 EIF4B EIF4E EIF4EBP1
EIF4G1 EIF5A2 ELOVL4 ELP1 EMB EMD EML4 ENDOG ENG ENO2 ENPEP ENPP1 ENTPD1 EP300 EPAS1 EPB41L4B EPCAM EPHA1 EPHA2 EPHA3 EPHA5 EPO EPPIN EPS8 EPX
ERAP1 ERBB2 ERBB3 ERBB4 ERCC1 ERCC2 ERCC3 ERCC4 ERG ERP27 ERVFRD-1 ESR1 ESR2 ESRRG ETS1 ETV1 ETV5 EVC2 EXOSC10 EYS EZH2 EZR F10 F12 F13A1
F2 F2R F2RL3 F3 F5 F7 F8 F9 FAAH FABP2 FABP4 FABP5 FADD FAF1 FAM167A FANCD2 FAS FASLG FASN FATE1 FBN1 FBXO22 FBXO32 FBXO7 FBXW7
FCER1A FCER1G FCER2 FCGR1A FCGR2A FCGR2B FCGR2C FCGR3A FCGR3B FCGRT FCN3 FCRL3 FCRLB FDCSP FEM1B FEN1 FEZ1 FEZ2 FFAR1 FGB FGF1 FGF2 FGF23 FGF4 FGF7
FGFR1 FGFR2 FGFR3 FGG FHIT FHL2 FKBP14 FKBP1A FKBP4 FKBP5 FKBP8 FLCN FLG FLNA FLT1 FLT3 FMO3 FMR1 FN1 FNDC5 FOLH1 FOLR1 FOS FOXA1 FOXC2
FOXD3 FOXE1 FOXL2 FOXM1 FOXO3 FOXO4 FOXP1 FOXP2 FOXP3 FPR2 FRYL FSCN2 FSHB FSHR FST FSTL1 FTL FTMT FTO FUCA2 FURIN FXN FYN FZD1 G6PC2
GABBR1 GABRA2 GABRA4 GABRB3 GABRE GAD2 GADD45A GADD45GIP1 GALNT1 GALNT10 GALNT2 GAP43 GATA1 GATA3 GATA4 GBA1 GBF1 GC GCG GCK GCKR GCLC GCRG224 GDF5 GFAP
GGA1 GGCX GGT1 GH1 GHR GHRH GHRHR GHRL GHSR GIP GIPC3 GIPR GJA1 GJB1 GJB2 GJB3 GJB4 GJB6 GJC2 GJD2 GLA GLB1 GLI1 GLI2 GLI3
GLO1 GLRX GLRX2 GLTP GM2AP1 GMNN GNA13 GNAI1 GNAL GNAQ GNAS GNAS-AS1 GNB3 GNE GNLY GNRH1 GNRHR GOLGA3 GON4L GORAB GP1BA GP6 GPC3 GPR143 GPR17
GPR33 GPT GPX1 GPX2 GRIA2 GRIA3 GRIA4 GRIK2 GRIN2B GRIP1 GRK2 GRM1 GRM2 GRN GSK3B GSTA4 GSTK1 GSTM1 GSTP1 GSTT1 GTF2H4 GTF2I GUCA1A GUCY1B1 GUCY2D
GULP1 GYG1 GZMA GZMB GZMH GZMK GZMM H19 H2AZ1 H2BC1 H3-4 HAMP HAS1 HAS2 HAS2-AS1 HAS3 HAT1 HAVCR2 HAX1 HBA1 HBA2 HBB HBE1 HBEGF HBG2
HBM HBS1L HCRT HDAC1 HDAC10 HDAC2 HDAC6 HDGFL1 HEPACAM HERPUD1 HES5 HEXIM1 HFE HGF HIC1 HIF1A HIPK1 HIPK2 HLA-A HLA-B HLA-C HLA-DPB1 HLA-DQA1 HLA-DQB1 HLA-DRA
HLA-DRB1 HLA-DRB4 HLA-E HLA-G HMGA2 HMGB1 HMGCL HMGN2 HMMR HMOX1 HNF1A HNF1B HNF4A HNP1 HNRNPA1 HNRNPL HOTAIR HOXB13 HOXB3 HOXD11 HOXD12 HOXD13 HOXD9 HP HPDL
HPRT1 HPS1 HPSE HRAS HRH4 HRK HS3ST5 HSD17B10 HSD17B4 HSD17B8 HSD3B2 HSF1 HSF2 HSF4 HSP90AA1 HSP90AB1 HSP90B1 HSPA1A HSPA1B HSPA4 HSPA5 HSPA8 HSPA9 HSPB1 HSPB6
HSPD1 HSPE1 HTR1A HTR2A HTR2C HTR3B HTR7 HTT HVCN1 HYAL2 HYMAI IAPP ICAM1 ICAM3 ICOS ID1 ID4 IDE IDH1 IDH2 IDI1 IDI2 IDO1 IER3 IFI16
IFIH1 IFIT3 IFNA1 IFNA2 IFNAR1 IFNB1 IFNG IFNGR1 IFNL1 IFNL3 IFNLR1 IGF1 IGF1R IGF2 IGF2BP3 IGF2R IGFBP2 IGFBP3 IGFBP7 IGHV3-21 IGKC IHH IKBKB IKBKE IKBKG
IKZF1 IL10 IL10RA IL10RB IL12A IL12B IL12RB1 IL13 IL13RA2 IL15 IL15RA IL17A IL17F IL17RA IL17RB IL18 IL18BP IL1A IL1B IL1R1 IL1R2 IL1RAPL1 IL1RN IL2 IL21R
IL23A IL23R IL2RA IL31 IL32 IL33 IL4 IL4I1 IL4R IL5 IL6 IL6R IL7 IL7R ING2 INHA INHBB INO80 INPP5D INS INSIG1 INSL3 INSR IQGAP1 IRAK1
IRAK4 IREB2 IRF1 IRF3 IRF5 IRF6 IRGM IRS1 ISCU ISG15 ISL1 ITCH ITGA1 ITGA2 ITGA2B ITGA3 ITGA4 ITGA5 ITGAE ITGAL ITGAX ITGB1 ITGB3 ITGB5 ITGB7
ITIH3 ITPA ITPKB IVL JAK1 JAK2 JAK3 JARID2 JAZF1 JUN JUNB JUP KAT2A KAT2B KAT5 KAT6A KCNA3 KCNC1 KCNC2 KCNC4 KCNE2 KCNH2 KCNH5 KCNH7 KCNIP4
KCNJ11 KCNJ2 KCNK2 KCNN3 KCNQ1 KCNQ1OT1 KCNQ2 KCNQ3 KCNQ4 KCNQ5 KDELR1 KDM1A KDM2A KDM3A KDM4B KDM4C KDR KEAP1 KHDC3L KIAA0319 KIF11 KIF14 KIF1A KIF5A KIF5B
KIR2DL1 KIR2DL3 KIR2DL4 KIR2DS1 KIR2DS4 KISS1 KISS1R KIT KITLG KL KLF1 KLF10 KLF4 KLF5 KLHL15 KLK14 KLK3 KLK6 KLK8 KLRB1 KLRC1 KLRC2 KLRK1 KMT2A KPNA2
KPNB1 KRAS KREMEN1 KRIT1 KRT18 KRT19 KRT7 KSR2 LACRT LAMA3 LAMA5 LAMB3 LAMC2 LAT LCK LCN2 LCP1 LDHB LDLR LDLRAP1 LECT2 LEF1 LEP LEPQTL1 LEPR
LGALS1 LGALS13 LGALS3 LGALS4 LGALS7 LGALS8 LGALS9 LGALSL LGI1 LGMN LGR4 LGR5 LIF LIG4 LILRA4 LIMS1 LIN28A LIN28B LINGO1 LIPC LIPE LIPH LMNA LMO2 LNPEP
LOC100128356 LOC643387 LOX LOXL1 LOXL2 LOXL4 LPA LPAR4 LPCAT2 LPL LPP LRIG1 LRP1 LRP5 LRP6 LRRK1 LRRK2 LRRN4 LSM4 LTA LTBP1 LTBR LTF LY96 LYN
LYVE1 LYZ M6PR MACROD1 MAD1L1 MADCAM1 MADD MAFD2 MAFF MAGEA1 MAGEA11 MAGEA3 MAGEA6 MAGEA9 MAL MALAT1 MALT1 MAOA MAOB MAP1LC3A MAP2 MAP2K1 MAP2K7 MAP3K1 MAP3K3
MAPK1 MAPK11 MAPK14 MAPK3 MAPK8 MAPK8IP1 MAPT MASP1 MASP2 MAT1A MATN4 MBL2 MBNL1 MC1R MC2R MC4R MCFD2 MCL1 MCM10 MCM2 MCU MDC1 MDFIC MDK MDM2
MDM4 MECP2 MED12 MEFV MEN1 MERTK MEST MET MFAP2 MFN2 MFRP MGAT1 MGAT5 MGMT MIB1 MICA MIF MIP MIR1-1 MIR101-1 MIR125A MIR125B1 MIR125B2 MIR126 MIR137
MIR145 MIR146B MIR149 MIR155 MIR155HG MIR15A MIR16-1 MIR181B1 MIR182 MIR196A2 MIR19A MIR200A MIR200C MIR206 MIR21 MIR210 MIR223 MIR31 MIR34A MIR372 MIR421 MIR503 MIR511 MIR92A1 MIR96
MIRLET7A1 MITF MKI67 MKNK1 MKS1 MLANA MLH1 MLH3 MLXIPL MME MMP1 MMP10 MMP11 MMP12 MMP13 MMP14 MMP16 MMP2 MMP21 MMP26 MMP28 MMP3 MMP7 MMP9 MOK
MPG MPL MPO MPPED2 MPV17 MPZ MR1 MRAP MRE11 MS4A1 MS4A2 MSH2 MSH6 MSI2 MSTN MSX2 MT-ND1 MT-TL1 MT-TM MT2A MTHFD1 MTHFR MTM1 MTOR MTR
MTRR MTTP MUC1 MUC16 MUC4 MUC5AC MUC5B MUC6 MUTYH MVP MX1 MYB MYBPC3 MYC MYD88 MYF5 MYF6 MYH10 MYH11 MYH4 MYH7 MYH7B MYH9 MYL6B MYLK2
MYO1B MYOD1 MYOG MYT1L NAA10 NAA40 NAA50 NACC1 NAGK NAMPT NANOG NAPSA NAT1 NAT2 NBN NCAM1 NCF1 NCF1C NCF2 NCK1 NCOA1 NCOA3 NCOR2 NCR1 NCR2
NCR3 NCR3LG1 NDEL1 NDUFA13 NECTIN4 NEDD4 NEDD4L NEFL NEIL1 NES NEU1 NEU3 NEU4 NEUROD1 NEWENTRY NF1 NF2 NFATC1 NFE2L2 NFKB1 NFKBIA NFYA NGB NGF NGFR
NGLY1 NIN NIPBL NKRF NKX2-1 NKX2-5 NKX3-1 NLN NLRC5 NLRP3 NLRP7 NME1 NME2 NMNAT3 NMT1 NMT2 NOD1 NOD2 NOL3 NOP56 NOS1 NOS2 NOS3 NOTCH1 NOTCH2
NOTCH3 NOTCH4 NOX1 NOX5 NPAT NPC1 NPC2 NPHS2 NPM1 NPPA NPPB NPR1 NPR2 NPR3 NPY NQO2 NR0B1 NR1D1 NR1H3 NR1I2 NR1I3 NR3C1 NR3C2 NR4A1 NR4A2
NR4A3 NR5A1 NRAS NRG1 NRP1 NRP2 NSD1 NSD2 NTMT1 NTN1 NTN4 NTRK1 NTRK2 NTSR1 NUB1 NUCLEOLIN NUDT1 NUDT5 NUP214 NUP93 NUP98 NUTM1 OBSCN OFD1 OGG1
OLIG1 OLIG2 OPA1 OPRK1 OPRM1 OPTN ORAI1 ORC6 ORMDL3 OS9 OSM OTX2 OXT OXTR P2RX1 P2RX2 P2RX5 P2RX7 P2RY1 P2RY12 P3H1 PACSIN3 PADI2 PADI4 PAGE4
PAH PAK1 PAPPA PARD3 PARK7 PARN PARP1 PAX2 PAX3 PAX4 PAX5 PAX6 PAX8 PAX9 PBX1 PC PCA3 PCCA PCNA PCOLCE PCSK1 PCSK2 PCSK5 PCSK7 PCSK9
PDCD1 PDCD10 PDCD1LG2 PDCD4 PDCD6IP PDE6H PDE8B PDF PDGFA PDGFB PDGFD PDGFRA PDGFRB PDHB PDLIM4 PDLIM5 PDPK1 PDPN PDX1 PDYN PEA15 PECAM1 PEG3 PELO PEX14
PF4 PFN3 PGAP1 PGC PGF PGK1 PGR PHB1 PHF11 PHF6 PHKA1 PHOX2B PHYH PI4KA PIAS3 PIAS4 PIDD1 PIGP PIGR PIK3CA PIK3CG PIK3R2 PIK3R3 PIN1 PINK1
PIP5K1A PITRM1 PITX2 PITX3 PKD2L1 PKM PKN1 PKP3 PLA2G2A PLA2G4A PLAG1 PLAU PLAUR PLCB4 PLCE1 PLCG1 PLCG2 PLCZ1 PLD1 PLD2 PLIN2 PLK1 PLK4 PLN PLP1
PMEL PML PMM2 PMP22 PMS2 PNMT PNPLA3 PNRC2 PODXL POLB POLD1 POLDIP2 POLG POLI POLL POLR1G POLR2A POLR2B POMC POMGNT1 POMT1 POMT2 PON1 PON3 POPDC1
POU4F2 POU5F1 PPARA PPARD PPARG PPARGC1A PPID PPOX PPP1CA PPP1CC PPP1R1B PPP2R1B PPP2R5B PRAME PRDM1 PRDM2 PRDX6 PREX2 PRF1 PRG2 PRH1 PRKAA1 PRKACA PRKAR1A PRKCA
PRKCD PRKCE PRKCI PRKCQ PRKCZ PRKDC PRKN PRLR PRM1 PRM2 PRMT1 PRMT5 PRMT7 PRND PRNP PROC PROCR PROK1 PROKR2 PROM1 PROP1 PROS1 PROX1 PROZ PRPF31
PRPH2 PRSS1 PRSS3 PRSS8 PRTN3 PSAP PSEN1 PSEN2 PSIP1 PSMB9 PSME3 PTCH1 PTEN PTGDR2 PTGER1 PTGER3 PTGER4 PTGES PTGES3 PTGS1 PTGS2 PTH PTH1R PTHLH PTK2
PTK2B PTK7 PTMA PTP4A3 PTPN1 PTPN11 PTPN22 PTPRC PTPRK PTPRO PTS PTTG1 PTX3 PUF60 PVALB PXN PYGO2 RAB5A RAB7A RAC1 RAC2 RACK1 RAD18 RAD23B RAD50
RAD51 RAD51C RAD9A RAF1 RALA RAP1A RAPGEF3 RARB RARG RARRES2 RASA1 RASGRF1 RASGRP1 RASGRP2 RASSF1 RASSF10 RASSF5 RASSF6 RB1 RBBP5 RBBP8 RBL2 RBMY1A1 RBP1 RBP2
RBP4 RBPJ RDH5 RECQL RECQL4 RECQL5 REG1A REG4 REL RELA RELB REN RET RETN RETNLB REV3L REXO1 RFX1 RFXAP RGS20 RGS5 RGS9BP RHD RHOA RICTOR
RIF1 RIGI RIPK1 RIPK2 RLBP1 RLN1 RLN2 RMRP RNASE4 RNASE8 RNASEL RNF14 RNF180 RNF2 RNR2 RNU11 ROCK1 ROPN1 ROR1 ROR2 RORC ROS1 RP1 RPA1 RPGR
RPL19 RPS3 RPS6KA1 RPS6KA2 RPS6KB1 RPS6KB2 RPSA RRM2B RS1 RSPO1 RTN3 RTN4 RUNX1 RUNX1T1 RUNX2 RUNX3 RXFP2 RYK RYR1 S100A1 S100A11 S100A12 S100A2 S100A7 S100B
SAFB SALL4 SAMD1 SAT1 SCARB1 SCGB3A1 SCGN SCN1A SCN4A SCN5A SCN8A SCN9A SCNN1B SCNN1G SCP2 SCTR SDC1 SDC4 SDHB SEC14L2 SEC14L3 SEC63 SEH1L SELE SELENOP
SELL SELP SEMA4A SEMG1 SEPTIN9 SERPINA10 SERPINA12 SERPINC1 SERPINE1 SERPINE2 SERPINF1 SETX SF3B1 SFRP5 SFTPB SFTPD SGCE SH2B3 SH2D1A SHC1 SHH SHMT1 SHMT2 SHOX SIGLEC7
SIGLEC9 SIRPA SIRT1 SKP1 SKP2 SLBP SLC11A2 SLC12A3 SLC12A5 SLC12A6 SLC16A1 SLC16A4 SLC17A5 SLC17A6 SLC17A8 SLC18A2 SLC19A1 SLC1A3 SLC22A4 SLC23A1 SLC23A2 SLC25A20 SLC26A4 SLC28A1 SLC28A2
SLC28A3 SLC29A1 SLC29A2 SLC2A1 SLC2A2 SLC2A4 SLC2A9 SLC30A8 SLC34A2 SLC34A3 SLC37A4 SLC39A4 SLC3A2 SLC40A1 SLC4A11 SLC4A4 SLC5A5 SLC5A6 SLC6A2 SLC6A3 SLC6A4 SLC6A9 SLC7A5 SLC9A1 SLIT2
SLK SMAD2 SMAD3 SMAD4 SMAD7 SMARCB1 SMARCD3 SMN1 SMN2 SNAI1 SNAI2 SNAP25 SNCA SNCB SNCG SOAT1 SOCS1 SOCS2 SOCS3 SOCS7 SOD1 SOD2 SOD3 SORBS2 SORT1
SOST SOX11 SOX2 SP1 SP100 SP7 SPARC SPAST SPDL1 SPEG SPG11 SPI1 SPINK1 SPINK5 SPINT1 SPN SPNS2 SPP1 SPRED1 SPRED2 SPRY1 SPRY2 SPRY4 SQSTM1 SRC
SRD5A1 SRD5A2 SREBF1 SRGAP2 SRRM2 SRSF1 SRSF2 SSB SST SSTR1 SSTR2 SSTR3 SSTR5 SSX2 SSX3 SSX4 ST14 ST6GAL1 STAG2 STAR STARD5 STAT1 STAT3 STAT4 STAT5A
STAT5B STH STIM1 STK11 STOML2 STUB1 STX16 STX1A STXBP2 SUCNR1 SULT1A1 SULT1A3 SUMO1 SUMO2 SUMO3 SUMO4 SUV39H1 SUZ12 SWAP70 SYCP3 SYK SYT2 TAAR1 TAAR2 TAAR3P
TAAR4P TAAR5 TAAR6 TAAR7P TAAR8 TAAR9 TADA2B TAF1 TAF15 TAF1L TAF7 TAFAZZIN TAP1 TAP2 TARDBP TAS2R38 TASP1 TBC1D15 TBCB TBCE TBP TBX21 TBX5 TBXA2R TBXT
TCERG1 TCF4 TCF7 TCF7L2 TCOF1 TDG TDO2 TDP1 TECTA TEK TEKT2 TERC TERF1 TERT TEX19 TF TFAM TFB2M TFE3 TFEB TFF1 TFF2 TFF3 TFPI TFPI2
TFR2 TFRC TG TGFA TGFB1 TGFB3 TGFBI TGFBR1 TGM1 TGM2 TGM3 TH THAP1 THBD THBS2 THOP1 THPO THRB THY1 THYN1 TICAM2 TIE1 TIMM10 TIMM22 TIMM9
TIMP1 TIMP2 TIMP3 TIPIN TK1 TKFC TKTL1 TLE1 TLN2 TLR1 TLR2 TLR3 TLR4 TLR5 TLR7 TLR8 TLR9 TM6SF2 TMC1 TMEM132D TMEM18 TMEM67 TMEM70 TMPRSS2 TMPRSS3
TMPRSS6 TNF TNFRSF10A TNFRSF10B TNFRSF11A TNFRSF11B TNFRSF13B TNFRSF13C TNFRSF14 TNFRSF17 TNFRSF1A TNFRSF1B TNFRSF21 TNFRSF4 TNFRSF6B TNFRSF8 TNFRSF9 TNFSF10 TNFSF11 TNFSF13 TNFSF13B TNFSF15 TNFSF4 TNFSF8 TNFSF9
TNNI2 TNNT2 TNP1 TOB1 TOM1L1 TOMM40 TOP1 TOP2A TOR1A TP53 TP53BP1 TP53INP1 TP63 TP73 TPD52 TPH2 TPM1 TPM2 TPM3 TPMT TPO TPP1 TPSAB1 TRAF2 TRAF3
TRAF3IP2 TRAF4 TRAF6 TRB TRD TRDN TREM2 TRG TRIM28 TRIM33 TRIM5 TRPC1 TRPC6 TRPM3 TRPM7 TRPV1 TRPV4 TRPV6 TSC1 TSC2 TSG101 TSHR TSLP TST TTF2
TTN TTR TUBA1A TUBB3 TUBB6 TUBG1 TUSC3 TWIST1 TXN TXN2 TXNL4B TYK2 TYMS TYR TYRO3 U2AF1 UBA6 UBB UBD UBE2B UBE2C UBE2D3 UBE2L3 UBE3A UBXN7
UCHL1 UCMA UCN UCP1 UCP2 UGT1A1 UGT1A9 UGT2A1 UGT2A2 UGT2A3 UGT2B7 ULBP2 UMOD UNC13D UNC45A UNC5B UNC93B1 UNG UPK3A UPK3B USE1 USF1 USF2 USH1G USO1
USP7 UTRN VAPA VAPB VASP VAV2 VCAM1 VCAN VCL VDR VEGFA VEGFD VHL VIP VIPR2 VKORC1 VLDLR VPS13B VPS35 VPS39 VSIG4 VTCN1 VWF WAS WASF3
WDR36 WDR5 WFS1 WIF1 WIPF1 WNT3A WNT5A WRN WT1 WWOX WWP2 XCR1 XDH XIAP XPA XPC XPO1 XRCC1 XRCC3 XRCC4 XRCC5 XRCC6 YBX1 YTHDC1 YWHAG
YWHAH YWHAQ YWHAZ YY1 ZC3H7B ZCWPW1 ZEB1 ZFP36 ZFPM2 ZIC2 ZMYND11 ZNF384 ZNF469 ZNF804A
